Organism: Rattus norvegicus
Source: Rat Genome Database disease ontology annotations
Evidence codes: ISO sequence orthology

Genes annotated directly (4):
- Tspear (thrombospondin-type laminin G domain and EAR repeats): ISO from ClinVar PMID:24033266
- Dlx3 (distal-less homeobox 3): ISO from ClinVar PMID:25741868
- Atp1a3 (ATPase Na+/K+ transporting subunit alpha 3): ISO from ClinVar PMID:18675996
- Brf1 (BRF1 general transcription factor IIIB subunit): ISO from ClinVar PMID:25561519

Further genes annotated to more specific terms (1):
- Kif4a (kinesin family member 4A)

Disease: Taurodontism
Identifier: DOID:9003098
Synonyms: Bull teeth; Large pulp chambers, in the molars
Parent terms: is a Tooth Abnormalities
Child terms with annotated genes: Taurodontism, Microdontia, and Dens Invaginatus (1)
